Organism: Homo sapiens
Source: miEAA, miRPathDB GO Biological process mature

microRNAs (7):
hsa-miR-1296-5p, hsa-miR-192-5p, hsa-miR-193b-3p, hsa-miR-215-5p, hsa-miR-324-3p, hsa-miR-615-3p, hsa-miR-625-3p

microRNA set: DNA duplex unwinding
